# Vaccinia virus ankyrin-like protein (gene: C9L)

Organism: Homo sapiens
Source: Enrichr library Virus-Host PPI P-HIPSTer 2020
Set type: human proteins that interact, or are predicted to interact, with a virus or viral protein
Resource: http://phipster.org/

Genes (290):
TRANK1, ANKRD24, ANKRD30B, ANKRD13C, ANKRD27, A8MQB9, ASB4, TUBB3, FEM1B, ANKS1B, NFKBID, KIDINS220, ANKRD28, PPP1R16A, NFKB1, RNASEL, CASP7, ASB14, ANK3, ASB10, GABPB1, ANKRD63, ASB11, TUBA1B, PLS3,
CTTNBP2, PRKACA, TRPA1, AGAP5, TANC2, ZDHHC13, ACAP1, RBPJ, PLK1, BCORL1, ANKRD1, ANKRD36B, TUBA1A, ANKAR, ANKRD30A, MIB2, EHMT2, TUBB2B, NUDT12, CASP10, ANKS6, ANKRD52, ANKRD33, PPP1R13L, ASAP2,
CDK2, DGKI, ANK1, DZANK1, STAT1, ANKDD1A, ASB2, RAI14, BRCA1, ANKRD23, ASB15, ANKRD53, HSPA8, ANKRD50, ASPG, ANKRD60, A8MYG8, ANKRD65, PPP1R13B, NOTCH4, ABTB1, TANC1, ESPN, ATM, FEM1C,
AGAP3, GRB2, POTEE, ANKRD26P1, SRC, ANKS3, RIPK4, MAPK8, PPP1R12C, POTEH, NFKBIZ, TRIM28, NFKBIB, ANKLE2, ASB12, ANKRD18A, IBTK, ANKRD18B, POTEC, FN1, CLIP4, MIB1, SHANK3, POTEF, ANKRD29,
ASB13, YWHAH, ERBB3, ANKRD62, CASKIN2, INVS, PPP1R27, ANKRD44, RELA, YWHAZ, DAPK1, NFKBIA, ANKRD20A3P, GLS, EGFR, ANKDD1B, ANKRD35, ANKMY2, TRPV5, AGAP1, PSMD10, EHMT1, TNKS2, CLPB, TUBB2A,
YWHAE, ASB16, TUBB4B, LRRK2, ACAP3, SFN, PLA2G6, AGAP2, NOTCH3, STAT3, DGKZ, ANKRD12, CAMTA2, PPP1CC, ASB6, HSPA4, OSTF1, TRPC5, TUBB8, SLF1, UACA, YWHAB, GRK5, CDKN2C, ANKRD7,
SNCAIP, AGAP11, ANKS4B, TNKS, ANKRD16, TP53, PPP1R16B, POTEB, HACE1, BCOR, ANKRD9, CSNK1A1, Q5T2P9, FEM1A, NFKBIL1, TONSL, TRIB3, CDKN2A, ANKHD1, KANK4, HLA-B, ASB8, ERBB4, CASP8, ABTB2,
MTPN, ANKRD34A, ANK2, UBD, CDK6, GABPB2, ASB5, ABTB3, ANKRD55, PRKAA1, CDKN2B, ANKRA2, ANKRD17, KRIT1, ANKRD54, GSK3B, POTEB2, POTEM, ANKRD33B, TUBA4A, ANKLE1, TNNI3K, POTEJ, PPP1R12A, POTEI,
ANKRD49, MAPK3, TUBB, CDK4, CASP9, CASP3, ANKRD39, CASP4, USH1G, NFKB2, ANKRD36, ANKS1A, ANKRD13B, ESPNL, ANKRD10, TUBA3C, ANKRD61, ASB1, ANKFY1, TUBA1C, ANKEF1, NOTCH2, NFKBIE, CASKIN1, ACAP2,
ERBB2, KANK2, CSNK1E, EP300, ANKRD46, ANKRD66, ANKIB1, ANKRD34B, ASB3, ETS2, ANKRD20A4P, CLIP3, ANKK1, MAPK1, ANKRD20A1, ANKRD20A8P, ANKRD31, MSN, STK25, APP, POTEA, BARD1, ANKRD19P, ASB7, RAD23B,
ANKRD36C, ESR1, POTEG, SHANK1, ASZ1, ANKRD6, YWHAG, ANKRD37, TEX14, ANKRD20A5P, KANK1, ASAP3, ANKRD30BL, ANKRD2, NOTCH1, TUBB4A, BCL3, ANKRD42, SOWAHD, ANKMY1, TUBB6, GPANK1, ANKRD11, CSNK2A1, ANKRD20A2P,
PPP1R12B, FANK1, ILK, PPP1CA, CAMTA1, YWHAQ, POTED, ANKRD26, HECTD1, ZDHHC17, OSBPL1A, MYO16, UBC, GIT2, ASB18
